# Mouse 328 L6 CT CTX

Organism: Mus musculus
Source: Enrichr library Allen Brain Atlas 10x scRNA 2021
Set type: marker genes of a cell type
Resource: https://portal.brain-map.org/

Up-regulated or higher (18):
- Sil1 (SIL1 nucleotide exchange factor)
- Limk1 (LIM domain kinase 1)
- Rps6ka2 (ribosomal protein S6 kinase A2)
- Lrrtm2 (leucine rich repeat transmembrane neuronal 2)
- Trabd2b (TraB domain containing 2B)
- Asap2 (ArfGAP with SH3 domain, ankyrin repeat and PH domain 2)
- Prkar2b (protein kinase, cAMP dependent regulatory, type II beta)
- Scg3 (secretogranin III)
- Fmn1 (formin 1)
- Brd9 (bromodomain containing 9)
- Tlcd4 (TLC domain containing 4)
- Rprm (reprimo, TP53 dependent G2 arrest mediator candidate)
- Plcb4 (phospholipase C, beta 4)
- Ndst1 (N-deacetylase/N-sulfotransferase (heparan glucosaminyl) 1)
- Ccdc12 (coiled-coil domain containing 12)
- St6gal2 (beta galactoside alpha 2,6 sialyltransferase 2)
- Tnfrsf21 (tumor necrosis factor receptor superfamily, member 21)
- Wwc1 (WW, C2 and coiled-coil domain containing 1)

Down-regulated or lower (9):
- Dpp6 (dipeptidylpeptidase 6)
- Epha6 (Eph receptor A6)
- Kcnb2 (potassium voltage gated channel, Shab-related subfamily, member 2)
- Lingo2 (leucine rich repeat and Ig domain containing 2)
- Nebl (nebulette)
- Slc2a13 (solute carrier family 2 (facilitated glucose transporter), member 13)
- Srgap3 (SLIT-ROBO Rho GTPase activating protein 3)
- Thrb (thyroid hormone receptor beta)
- Tmem178b (transmembrane protein 178B)
